# bile ductule

Organism: Danio rerio
Source: FishEnrichr library Phenotype GeneRIF Predicted zscore
Set type: genes predicted for the term from their co-expression with genes already linked to it

Genes (38):
aicda anxa4 avpr1ab cobl cxcl11.8 cxcr2 egfra emx3 f10 fgf23 fgf5 fosab fosl2 jdp2b kcnip3b lrp5 mtf1 mul2 neurog3 nphs1 opn4xb p2rx3a pcdh15a ponzr1 pth4
rdh1 scube1 soat2 socs3a spred2b tafazzin tfpi2 tgfb1a tm4sf5 tnfrsf1a tnni1a tnr vegfaa
